Neuroblasts, Blood
Mus musculus, singleCellBase

Subtypes: Neuroblasts for ob-ins
Papers: Cortical Neural Stem Cell Lineage Progression Is Regulated by Extrinsic Signaling Molecule Sonic Hedgehog
Tissue: Blood

Markers, PMID 32234482 (4):
Dlx5, Gad1, Dcx, Sp8
